# negative regulation of cytokine production

Organism: Canis lupus familiaris
Source: Gene Ontology annotations
Aspect: biological process
Evidence codes: IEA electronic annotation

Any process that stops, prevents, or reduces the rate of production of a cytokine.

Genes annotated directly: involved in, IEA (14):
NLRP12, AXL, BCL3, OTUD5, LGR4, SYT11, FOXP3, CASP3, CIDEA, TYROBP, SRGN, BTK, N4BP1, FFAR4

Further genes annotated to more specific terms (118):
- VSIR (V-set immunoregulatory receptor)
- REL (REL proto-oncogene, NF-kB subunit)
- IL23R (interleukin 23 receptor)
- ARRB2 (arrestin beta 2)
- THBS1 (thrombospondin 1)
- IFNG (interferon gamma)
- ABCD2 (ATP binding cassette subfamily D member 2)
- BPI (bactericidal permeability increasing protein)
- F2RL1 (F2R like trypsin receptor 1)
- SLAMF1 (signaling lymphocytic activation molecule family member 1)
- CACTIN (cactin, spliceosome C complex subunit)
- C5AR2 (complement C5a receptor 2)
- MAPKBP1 (mitogen-activated protein kinase binding protein 1)
- NLRC3 (NLR family CARD domain containing 3)
- ABCD1 (ATP binding cassette subfamily D member 1)
- ATG5 (autophagy related 5)
- IL12B (interleukin 12B)
- JAK2 (Janus kinase 2)
- CHRNA7 (cholinergic receptor nicotinic alpha 7 subunit)
- CD34 (CD34 molecule)
- SARS1 (seryl-tRNA synthetase 1)
- IL27RA (interleukin 27 receptor subunit alpha)
- ADCY7 (adenylate cyclase 7)
- HMOX1 (heme oxygenase 1)
- SOCS5 (suppressor of cytokine signaling 5)
- KAT8 (lysine acetyltransferase 8)
- CTPS1 (CTP synthase 1)
- NAV3 (neuron navigator 3)
- RGCC (regulator of cell cycle)
- LGALS9 (galectin 9)
- NFKBIA (NFKB inhibitor alpha)
- ZFPM1 (zinc finger protein, FOG family member 1)
- APOA1 (apolipoprotein A1)
- BANF1 (barrier to autointegration nuclear assembly factor 1)
- AKAP8 (A-kinase anchoring protein 8)
- OAS1 (2'-5'-oligoadenylate synthetase 1)
- IL12A (interleukin 12A)
- CD84 (CD84 molecule)
- SELENOS (selenoprotein S)
- NFKBIL1 (NFKB inhibitor like 1)
- RELB (RELB proto-oncogene, NF-kB subunit)
- GPR174 (G protein-coupled receptor 174)
- RELA (RELA proto-oncogene, NF-kB subunit)
- TBX21 (T-box transcription factor 21)
- CPTP (ceramide-1-phosphate transfer protein)
- GAS6 (growth arrest specific 6)
- TLR4 (toll like receptor 4)
- PTPRC (protein tyrosine phosphatase receptor type C)
- F2 (coagulation factor II, thrombin)
- UFD1 (ubiquitin recognition factor in ER associated degradation 1)
- ANXA4 (annexin A4)
- FN1 (fibronectin 1)
- TNF (tumor necrosis factor)
- SIGLEC1 (sialic acid binding Ig like lectin 1)
- GATA6 (GATA binding protein 6)
- HMGB1 (high mobility group box 1)
- POMC (proopiomelanocortin)
- TRIM27 (tripartite motif containing 27)
- PYCARD (PYD and CARD domain containing)
- FFAR1 (free fatty acid receptor 1)
- FOXJ1 (forkhead box J1)
- RARA (retinoic acid receptor alpha)
- LBP (lipopolysaccharide binding protein)
- GLTPD2 (glycolipid transfer protein domain containing 2)
- SMAD7 (SMAD family member 7)
- TRIB2 (tribbles pseudokinase 2)
- DEFB114 (defensin beta 114)
- ZFP36 (ZFP36 ring finger protein)
- TGFB1 (transforming growth factor beta 1)
- NMBR (neuromedin B receptor)
- ATG12 (autophagy related 12)
- RNF125 (ring finger protein 125)
- MORC3 (MORC family CW-type zinc finger 3)
- OAS3 (2'-5'-oligoadenylate synthetase 3)
- INHBB (inhibin subunit beta B)
- TGFB3 (transforming growth factor beta 3)
- LEF1 (lymphoid enhancer binding factor 1)
- GHRL (ghrelin and obestatin prepropeptide)
- YY1 (YY1 transcription factor)
- IFT54 (intraflagellar transport 54)
- TGFB2 (transforming growth factor beta 2)
- APPL2 (adaptor protein, phosphotyrosine interacting with PH domain and leucine zipper 2)
- HAVCR2 (hepatitis A virus cellular receptor 2)
- NR1H4 (nuclear receptor subfamily 1 group H member 4)
- DDX56 (DEAD-box helicase 56)
- PTPN22 (protein tyrosine phosphatase non-receptor type 22)
- ILRUN (inflammation and lipid regulator with UBA-like and NBR1-like domains)
- TIGIT (T cell immunoreceptor with Ig and ITIM domains)
- KLHL22 (kelch like family member 22)
- APOA2 (apolipoprotein A2)
- GPATCH3 (G-patch domain containing 3)
- IL10 (interleukin 10)
- IKBKB (inhibitor of nuclear factor kappa B kinase subunit beta)
- TASOR2 (transcription activation suppressor family member 2)
- GBP1 (guanylate binding protein 1)
- PIBF1 (progesterone immunomodulatory binding factor 1)
- MACIR (macrophage immunometabolism regulator)
- DHX58 (DExH-box helicase 58)
- IL23A (interleukin 23 subunit alpha)
- ANXA1 (annexin A1)
- CMKLR1 (chemerin chemokine-like receptor 1)
- SSC5D (scavenger receptor cysteine rich family member with 5 domains)
- CHID1 (chitinase domain containing 1)
- TRAIP (TRAF interacting protein)
- NPLOC4 (NPL4 homolog, ubiquitin recognition factor)
- PDCD4 (programmed cell death 4)
- PRNP (prion protein)
- VSIG4 (V-set and immunoglobulin domain containing 4)
- SERPINB1 (serpin family B member 1)
- CARD8 (caspase recruitment domain family member 8)
- MEFV (MEFV innate immunity regulator, pyrin)
- C1QTNF3 (C1q and TNF related 3)
- IL36RN (interleukin 36 receptor antagonist)
- PTPRS (protein tyrosine phosphatase receptor type S)
- HOMER3 (homer scaffold protein 3)
- FURIN (furin, paired basic amino acid cleaving enzyme)
- MPHOSPH8 (M-phase phosphoprotein 8)
- GBA1 (glucosylceramidase beta 1)

Identifier: GO:0001818
Synonyms: down regulation of cytokine biosynthetic process; down regulation of cytokine production; down-regulation of cytokine biosynthetic process; down-regulation of cytokine production; downregulation of cytokine biosynthetic process; downregulation of cytokine production
Parent terms: is a regulation of cytokine production; is a negative regulation of gene expression; is a negative regulation of multicellular organismal process
Regulates: negatively regulates cytokine production
Child terms with annotated genes: negative regulation of cytokine production involved in immune response (11); negative regulation of type I interferon production (27); negative regulation of chemokine production (7); negative regulation of hepatocyte growth factor production (1); negative regulation of type II interferon production (12); negative regulation of interleukin-1 production (13); negative regulation of interleukin-10 production (7); negative regulation of interleukin-12 production (7); negative regulation of interleukin-13 production (1); negative regulation of interleukin-17 production (10); negative regulation of interleukin-2 production (13); negative regulation of interleukin-23 production (1); negative regulation of interleukin-3 production (1); negative regulation of interleukin-4 production (3); negative regulation of interleukin-5 production (1); negative regulation of interleukin-6 production (23); negative regulation of interleukin-8 production (8); negative regulation of transforming growth factor beta production (4); negative regulation of fibroblast growth factor production (1); negative regulation of cytokine production involved in inflammatory response (17); negative regulation of macrophage colony-stimulating factor production (1); negative regulation of tumor necrosis factor superfamily cytokine production (25); negative regulation of vascular endothelial growth factor production (1)
